Organism: Homo sapiens
Source: Harmonizome dataset CCLE Cell Line Gene Mutation Profiles
Set type: cell line
Association: gene-cell line associations by mutation of gene in cell line
Measurement: gene mutation by hybrid capture sequencing

Genes (91):
AAK1, ACACA, ADAM17, ADAM28, ADGRG4, AKAP12, AKAP9, ALS2, ASPH, BRAF, BRCA2, BRF2, CACNB2, CDK11B, CEP43, CHD5, CLTCL1, CREB3L2, CTLA4, CTSV, CXCL12, DICER1, DUSP6, EDN1, EP300,
EPHA6, ETV1, FGFR3, FLI1, FLNB, FN1, FOXP1, GRB7, GRIA3, GUCY2C, HERC2, HIF1A, HIPK2, HNF1A, ILK, ITPR2, KAT6B, KLK7, LMNA, LRP1B, LRRC7, MAF, MAML3, MAP3K1, MAPK4,
MAPKAPK3, MRE11, MYLK, NAV3, NCAM1, NCOA3, NEK3, NEK8, NFIA, NFKB1, NOS2, NPR1, NR1H2, NTRK1, OBSCN, PAX3, PDE4DIP, PDK2, PIP5K1A, PRKD1, PRKDC, RASGRF1, RBPJ, RECQL4, RPS6KL1,
SCYL3, SLC6A8, STK31, TCF21, TEC, TLK1, TMEM123, TNN, TP53RK, TRPS1, TRRAP, TTN, VEGFC, WRN, ZMYM2, ZNF423

Gene list: UACC257
